kinociliary basal body (GO:1902636)
Mus musculus, miEAA, GO Annotations indirect mature

microRNAs (9):
- mmu-miR-329-3p
- mmu-miR-3572-3p
- mmu-miR-362-3p
- mmu-miR-425-5p
- mmu-miR-466f-3p
- mmu-miR-466i-3p
- mmu-miR-467f
- mmu-miR-489-3p
- mmu-miR-669f-3p
